# vitamin E biosynthetic process

Organism: Arabidopsis thaliana
Source: Gene Ontology annotations
Aspect: biological process
Evidence codes: IBA biological aspect of ancestor; IDA direct assay; IEA electronic annotation; IEP expression pattern; IGI genetic interaction; IMP mutant phenotype

The chemical reactions and pathways resulting in the formation of vitamin E, tocopherol, which includes a series of eight structurally similar compounds. Alpha-tocopherol is the most active form in humans and is a powerful biological antioxidant.

Genes annotated directly (10):
- APG1 (S-adenosyl-L-methionine-dependent methyltransferases superfamily protein): acts upstream of or within, IMP PMID:14508009 | involved in, IBA; IEA
- AT1G74470 (Pyridine nucleotide-disulfide oxidoreductase family protein): involved in, IEA
- AT1G78620 (integral membrane protein (Protein of unknown function DUF92, transmembrane)): involved in, IMP PMID:26452599; IEA
- AT5G39220 (alpha/beta-Hydrolases superfamily protein): involved in, IMP PMID:35639691; IBA
- G-TMT (gamma-tocopherol methyltransferase): acts upstream of or within, IMP PMID:9851934 | involved in, IEA
- HPT1 (homogentisate phytyltransferase 1): acts upstream of or within, IMP PMID:12586887 | involved in, IBA; IEA
- PDS1 (4-hydroxyphenylpyruvate dioxygenase): acts upstream of or within, IMP PMID:8718624
- TAT7 (Tyrosine transaminase family protein): acts upstream of or within, IEP PMID:16008101; IMP PMID:22540282
- VTE1 (tocopherol cyclase, chloroplast / vitamin E deficient 1 (VTE1) / sucrose export defective 1 (SXD1)): acts upstream of or within, IDA PMID:12213958 | involved in, IBA; IEA
- VTE5 (phytol kinase 1 VTE5): acts upstream of or within, IMP PMID:16361393 | involved in, IGI with FOLK PMID:38124486; IBA; IEA

Identifier: GO:0010189
Synonyms: tocopherol biosynthesis; tocopherol biosynthetic process; vitamin E anabolism; vitamin E biosynthesis; vitamin E formation; vitamin E synthesis
Parent terms: is a vitamin E metabolic process; is a fat-soluble vitamin biosynthetic process
